# exocrine pancreas development (GO:0031017)

Organism: Rattus norvegicus
Source: miEAA, GO Annotations indirect mature

microRNAs (4):
rno-miR-1-3p, rno-miR-206-3p, rno-miR-320-3p, rno-miR-378a-3p
